# N-acetylneuraminate 9-O-acetyltransferase activity

Organism: Xenopus tropicalis
Source: Gene Ontology annotations
Aspect: molecular function
Evidence codes: IBA biological aspect of ancestor; IEA electronic annotation

Catalysis of the reaction: CMP-N-acetyl-beta-neuraminate + acetyl-CoA = CMP-N-acetyl-9-O-acetyl-beta-neuraminate + CoA.

Genes annotated directly (1):
- casd1 (CAS1 domain containing 1): enables, IEA; IBA

Identifier: GO:0047186
Synonyms: N-acetylneuraminate 7-O(or 9-O)-acetyltransferase activity
Parent terms: is a O-acetyltransferase activity
